# normal MCM complex assembly

Organism: Schizosaccharomyces pombe
Source: PomBase single-locus phenotype annotations

A cellular process phenotype observed in the vegetative growth phase of the life cycle in which MCM complex assembly is normal (i.e. indistinguishable from wild type).

Genes whose perturbation gives this phenotype (3):
- mcm2 (MCM DNA helicase complex subunit Mcm2): cdc19-M10 (amino_acid_mutation, Knockdown, Co-immunoprecipitation experiment) PMID:9658174; cdc19-D1 (partial_amino_acid_deletion, Knockdown, Co-immunoprecipitation experiment) PMID:9658174; cdc19-D3 (partial_amino_acid_deletion, Knockdown, Co-immunoprecipitation experiment) PMID:9658174; 2 more
- mcm4 (MCM DNA helicase complex subunit Mcm4): mcm4-KR (amino_acid_mutation, Not assayed or wild type, Chromatin immunoprecipitation experiment) PMID:11973289
- mcm5 (MCM DNA helicase complex subunit Mcm5): nda4-108 (amino_acid_mutation, Not assayed or wild type, Western blot assay) PMID:15194812

Identifier: FYPO:0001278
Synonyms: normal MCM complex assembly during vegetative growth
Parent terms: is a normal protein complex assembly during vegetative growth
